filopodium tip
Mus musculus, Gene Ontology annotations

The end of a filopodium distal to the body of the cell.

Identifier: GO:0032433
Parent terms: is a cellular anatomical structure; part of filopodium
Aspect: cellular component
Evidence codes: IBA biological aspect of ancestor; IDA direct assay; IEA electronic annotation; IPI physical interaction; ISO sequence orthology; ISS sequence or structural similarity

Genes annotated directly (20):
- Abi1 (abl interactor 1): located in, IEA; ISO
- Abi2 (abl interactor 2): located in, ISO
- Abitram (actin binding transcription modulator): is active in, IBA | located in, IDA PMID:24782708
- Ap2a1 (adaptor-related protein complex 2, alpha 1 subunit): located in, IDA PMID:24305805
- Cib1 (calcium and integrin binding 1): located in, ISS; IEA; ISO
- Cyfip1 (cytoplasmic FMR1 interacting protein 1): located in, ISO
- Ephb1 (Eph receptor B1): located in, IDA PMID:24305805
- Fmr1 (fragile X messenger ribonucleoprotein 1): located in, IDA PMID:16631377; IEA
- Fzd3 (frizzled class receptor 3): located in, IDA PMID:24305805
- Morn4 (MORN repeat containing 4): located in, ISS; IEA; ISO
- Myo10 (myosin X): located in, ISS; IEA
- Myo3a (myosin IIIA): is active in, IBA | located in, IDA PMID:22264607; IEA; ISO
- Myo3b (myosin IIIB): is active in, IBA | located in, IPI with Espn PMID:22264607; IEA
- Myo5a (myosin VA): located in, ISO
- Myo9b (myosin IXb): located in, IDA PMID:17314409
- Nlgn1 (neuroligin 1): located in, ISS; ISO
- Osbpl3 (oxysterol binding protein-like 3): located in, IEA
- Ttyh1 (tweety family member 1): located in, IDA PMID:17116230
- Ube2k (ubiquitin-conjugating enzyme E2K): located in, IDA PMID:18511602
- Vil1 (villin 1): located in, IDA PMID:16008578; IEA
